# mmu-miR-3086-3p

Organism: Mus musculus
Source: Enrichr library TargetScan microRNA 2017
Set type: predicted targets of a microRNA
Resource: http://www.targetscan.org/

Genes (1820):
Lrp3, Nrbf2, Arrb1, Gpr83, Mn1, Xpo7, Cyb5b, Plcb1, Cers3, Nrarp, Prkce, Fyco1, Cdrt4, Mlana, Bcat1, Oprl1, Adgrd1, Ccdc71l, Ube3a, Tln2, Gosr2, Slc12a4, Ehd3, Grik3, Tmem64,
Taok1, Plxna1, Bclaf3, Ptp4a1, Sox8, Sema4c, Rnd3, Tigit, Tubb4a, Glis2, Smarcad1, Slc7a6, Ino80d, N4bp2l1, Zfp212, Cers6, Niban1, Sbds, Sec62, Smarcc1, Pdzd4, Wwp1, Mrgprx2, Atp6v0e2, Ccdc186,
Tmcc1, Olfml1, Lsm14b, Ncor1, Tgfbr3, Cdyl2, Srek1, Hnf4g, Eid1, Zfp280c, Stxbp5l, Ankfy1, Mark1, Tlk2, Klhl31, Baalc, Tmem47, Ccdc50, Bltp1, Usp47, Fbxo32, Bbx, Hnf4a, Card10, Ccdc97,
Smurf1, Nuak1, Mllt10, Tamalin, Col3a1, Hmgn2, Adamts15, Kctd16, St8sia3, Anp32a, Numa1, Sfxn1, Gja1, Arhgap26, Cbl, Pfkfb3, Cep85l, Enpp1, Rhobtb1, Sh3pxd2a, Zbtb6, Neurod4, Pate1, Bhmt2, Zfp609,
Nek7, Atat1, Pus7l, Rps6ka3, Traf7, Gspt1, Dph6, Ift140, Iqschfp, Rasl10b, Riok2, Tmem169, Ppm1h, Zfp91, Prelp, Mras, Isg15, Tspyl4, Sestd1, Psma5, Zfp148, Spred1, Elfn1, Zfand6, Psmd9,
Taf5l, Oprk1, Cgn, Rrbp1, Chic1, Tyrp1, Efcab14, Rnf14, Disp2, Dclk1, Cask, Cnrip1, Arpin, F8, Jaml, Slc7a11, P4ha2, Chchd4, Klhl42, Glyctk, Yme1l1, Pde7a, Gabra6, C11ORF87, Krt20,
Tnfaip2, Ncs1, Adcyap1r1, Hcfc1, Smc1a, Sema3a, Slc6a15, Unc5c, Stxbp5, Ippk, Il7, Gcsh, Rgs13, Zfyve26, Prx, Sun1, Acvr1c, Tet3, CXORF57, Nav3, Zbtb24, Cxcl5, Slc10a2, Celf1, Cpped1,
Cdc25b, Arhgap32, Hhip, ZNF449, Dsg1a, Kmt2a, Pabpc1l2b, Trps1, Rtn4, Adam12, Tal1, Aars1, Mob4, Otx2, Zc2hc1a, Vdr, TPD52L3, Cmtm4, Cpeb2, Sncaip, Tspoap1, Pnrc1, Rnf4, Ldlrad4, Gsg1l,
Stard3, Qki, Prune2, Colec12, Plagl1, Cnnm2, Tns1, Slain2, Jmy, Cutc, Cimap1c, Csf1, Pcgf5, Fgl1, Ptcd3, Ero1b, Cldn7, Usp25, Thsd4, Itgb1, Erp27, Ppm1d, Cdip1, Trim23, Gid8,
Fmr1, Slc35f2, Igf1r, Pxn, Nubpl, Sike1, Kcnq3, Zswim7, Ophn1, Lonrf2, Hook1, Lin54, Stam, Psmd11, Aff4, Aldh18a1, Asb5, Herpud2, 4933427D14Rik, Sidt2, Lrp6, Rffl, Trpm7, Ubr4, Mcu,
Nufip1, Flot1, Triqk, Ube2j1, Fdxacb1, Tfam, Adcy2, Ryr2, Cul4b, Picalm, Trim44, Fam91a1, Ank2, Grem1, Ccne2, Pan3, Fbxl20, Zfp24, Slc25a29, Zfp207, Bms1, C1qtnf1, Nfatc4, Nfat5, Ptprk,
Eapp, Ice1, Tmem71, Apbb2, Ano2, Shroom4, Arid2, Plekha5, Psapl1, Lynx1, Ipmk, Nrxn1, Dlx3, Ehhadh, Ptger3, Stk16, Fgf2, Abhd4, Nkg7, Bub3, Myoz2, Vta1, Ly75, P2rx1, KIAA1324L,
Wdr33, Shroom3, Vezf1, Fem1c, Tmem123, Cyp19a1, Ipo8, Tbpl1, Il1rap, Ddx46, Ctxn1, Napepld, POC1B-GALNT4, Zdhhc2, Sox6, Cycs, Asph, Sec24c, Fam219b, Lrrc51, Pias3, Hycc2, Rab18, Oat, C2cd4c,
Tlr7, Rnf38, Raph1, Strbp, Hs6st3, Gjc1, Ssx2ip, Cavin2, Tnpo2, Ubn2, Plec, Per2, Ptcd2, Zfp655, Fhl1, Glipr1, Sash3, Ahctf1, Dennd4c, Akap13, Sap30l, Cds2, En2, Pou2af1, Mecp2,
Arl5a, Krt31, Lamtor1, Nr4a2, Bcl11a, C15ORF39, Atosa, Hace1, Hspb8, Plekhm1, Sbno1, Mfhas1, CENPS-CORT, Tmem156, Tapt1, Peli2, Etf1, Map3k9, Naa11, Slitrk4, Tsc22d3, Ccdc88a, Ormdl1, Zfp568, Slc38a1,
Rnf169, Rprd2, Ptk2b, Tex261, Anapc10, Notch2, Slc2a13, Senp2, Daam1, Tmem182, Nhs, Abat, Dsg2, Kcnmb2, Nfatc3, Pgap1, Ephb4, Tsc22d1, TRABD2A, Slc16a6, Frk, Hira, Slc35a5, Uprt, Treml2,
Ccdc15, Uba5, Dicer1, Rab8a, Mxd3, C4bp, Sf3b3, Pds5b, Snx2, Ptprb, Ccm2l, Tmem167b, Tbcel, Adamtsl3, Rbm8a, Gskip, Ptgfr, Ermn, Mpped2, Ccnc, Ppm1a, Rassf2, KIAA1147, Ttc39b, Cdk6,
Cdc27, Dpf3, Ap2a2, Aqp4, Tshz2, Rasgrp1, Sort1, Shisa6, Ildr2, Pcdh17, Tmx2, Aldh3a2, Plxna4, Man1a2, Sulf1, Gatad1, Git1, Nova1, Ralgps2, Pabir1, L2hgdh, Ppfia1, C2ORF69, Bmper, Zbtb45,
Cluh, Ammecr1l, Crim1, Plxnb1, Gnai1, Rpe, Rhbdd1, Fbxo48, Nfkbiz, Rpn1, C10ORF76, Cyp26b1, Adipoq, Pnma8b, Foxp1, Wdr72, Htr2a, Tent4a, Polk, Vwa8, Tceal8, Cpb2, Rap2a, Dennd5b, Ascl4, Gmnc,
Spag9, Calm1, Sec61a2, Egflam, Cnnm3, Larp1b, C12ORF49, Elf3, Dnajc4, Lysmd3, Hfe, Pcmtd1, Dcaf10, Usp51, Dhx33, Gga3, Wif1, Ccnd2, Lama3, Uck1, Cdca4, Zik1, Prtg, Rspo1, Crygs,
Erich3, Rtkn2, Gk, Flvcr2, Trim9, Kcnt2, Cdk13, Csgalnact2, Exoc5, Sh2d1b1, Chd2, Nudt12, Supt7l, Dcun1d4, Rims4, Rpl18, Sh3tc2, Ppp2ca, Bag4, Runx2, Rbms2, Btbd9, Ndor1, Lclat1, Ap1g1,
Tor1aip2, S1pr3, Trpc4ap, Smurf2, Rlim, Tafa4, Mki67, C1ORF115, Chst11, Prex1, Efna5, Zfp14, Cramp1, Zfp618, Glg1, Adcy5, Riok3, Ablim3, Zdhhc15, Fam168b, Nol4, Hs2st1, Plekha8, Gpr173, Pank1,
Srsf1, Shisa9, Fhip1a, TVP23C-CDRT4, Col2a1, Minpp1, Cpsf7, Kcnh1, Mcm9, Pafah1b1, Adamts9, Ddx10, Ankrd34c, Jun, Zbtb7c, Slc35g1, Angel1, Kpna3, Vav3, Osbpl2, Fam135b, Rarb, Cd3e, Aplp2, Gnb4,
Samd4b, Otulin, Myoz3, Exoc7, Vsig8, Tcp11l2, Mcc, Plxnd1, Peds1, Pcmtd2, Tnc, Vamp4, Smad4, Epb41l1, Rrp8, Xkr5, Kcnn3, Kdm5a, Atp6v1c1, Sqle, Metrnl, Dhx58, Inhbc, Scarf2, Plpp6,
C20ORF194, Mreg, Glp1r, Frzb, Meaf6, Rnase12, Arfip1, Rab14, Cplx2, Lrrtm4, Fbxw5, Ppip5k1, Synrg, Fam13b, Atxn7l3, Vhl, Zfp143, Nsd1, Rbm33, Fxr1, Nrip1, Rprd1b, Ano3, Nhlrc1, Colgalt2,
Dcx, Flg2, Ddc, Taok2, Adgra1, Arcn1, F2rl1, Zscan2, Ociad1, Dclk2, Plekhg1, Frmpd4, Adam22, Susd1, C7, Rbm12, Slc36a2, Pth2r, Zfp641, Septin6, Lrrc15, Rundc3b, Med11, Ppp1r14c, Ascl2,
Reps2, Baiap2l1, KIAA1211, Retreg1, Abcd3, Gnl1, Igf2bp1, Micos10, Xylb, Ajuba, Eif5b, Ngfr, Pdlim5, Ldlrad3, Rmi1, Tmem94, Kcnj12, Lmod1, Lsmem1, Smoc2, Lrat, Pax6, Rtl6, Atp2c1, Pakap,
Grm7, Mrpl35, Capn7, Mapre2, Sgpl1, Nufip2, Iho1, Nrxn3, Fmn1, Opa3, Gjb2, Scn2a, Gjb5, Shc3, Spast, Mycbp, Dnal1, Pcdh15, Awat2, Prune1, Snrnp40, Rasgrf2, Mdfic, Zbtb2, Galnt4,
Ubap1, Arnt2, Blcap, Vgll3, Ash1l, Cbfb, Gabpa, Pros1, Rorb, 2510039O18Rik, Psors1c2, Pdxk, Cdc14a, Lypd6b, Robo2, Mgat4a, Kpna6, Rab1a, Gpat4, Cux1, Crat, Pck2, Suds3, Prkar1a, Slamf8,
Dcaf11, Camk2g, Vnn1, Nipa1, Galnt13, Trim66, Atp7a, Cadm1, C14ORF28, Onecut2, Osbpl1a, Tnpo1, Nnt, Fam229b, Synj2bp, Wdr26, Chrnb2, Zswim5, Marchf6, Tmem107, Ltn1, Ddx59, Dctn1, Pdlim1, Ets1,
Slc22a15, Dennd6a, Ndc1, Prkca, Sdk2, Otub2, Lrrc8b, Gcsam, Gclm, Atg13, Antxr1, Slc16a12, Tex2, Cbfa2t2, Magi2, Cdv3, Slc60a1, Pkia, Rusc2, Ran, Zeb2, Eny2, Cebpg, Klhl24, Gpr160,
Usp31, Nr2f1, Api5, Hnmt, Fnip2, Wasf2, Trmt10a, Pak2, Cep170, Mga, Tmem135, Sec14l3, Uhrf1, Pgm2l1, Aqp1, Slc1a2, Tmod2, Rftn1, Scel, Syt16, Zhx3, Oxsr1, Psip1, Slc25a36, Mapre3,
TIAF1, SERPINA1, Specc1l, Strip2, Cit, Slc36a1, Foxl1, Slc38a4, Cldn16, Myh9, Dsc2, Cdkn1b, Ankrd50, Ing1, Rsl24d1, Frmd3, Srebf1, Add1, Ciao1, Piezo2, Evi5, Eda, Ipo7, Foxn3, Dctn5, Il1rn,
Wasl, Nr3c2, Haus6, Fpgt, Arih2, Ism1, Fastkd2, Dazl, Runx1t1, Traf3, Cnksr2, ZNF831, Pcdh8, Ccdc6, Peli3, Fez1, Foxa1, Rab22a, KRTAP4-11, Elmod2, Tent5c, Per3, Snx16, Gfpt1, Gfra4,
Ppp6c, Tlcd5, Cacnb4, Nfia, Nars2, Wdfy3, Zdhhc21, Dcbld2, Osbpl8, B4galt5, Rassf8, Elavl4, Samd12, Erc1, Tdrkh, Slc8a3, Mef2c, Zfp106, Kif1b, Ube2n, Bcl6b, Sntb2, Kcmf1, Stk38, Sphkap,
Dgcr8, Gpr85, Cadm2, Plag1, Fgd4, Slc1a4, Stard4, Cep68, Mgme1, Ank, Nanos1, Twsg1, Thbs1, Msl2, Chmp4b, Kit, Gigyf2, Naaladl2, Mmgt1, Zfyve16, Wars2, Kctd5, Mchr1, Nudt10, Dlg4,
Ctc1, Anxa10, Eif4ebp2, Tox4, Dync1li2, Scai, Zfp182, Ankrd33b, Atf3, Nckap1, Tcf7l2, Rala, Sh3d19, Adamdec1, Tulp4, Retreg3, Slc4a1, Gda, Zbtb14, ZNF395, Abcb5, Urgcp, B4galt6, Ints6, Btaf1,
Mmp8, Lpp, Robo4, C1ORF21, Syt1, Bfar, C18ORF63, Sppl3, Tmem161b, Gna14, Mb21d2, Rasl10a, Zbtb10, Apmap, Cytl1, Ptprt, Sytl5, Ccdc25, Opcml, Frs2, Ints13, Tnfsf15, Pogz, N4bp1, Bmpr2,
Phactr2, Slc5a7, Dapp1, Abi3bp, Dlgap1, Rbfox2, Nalcn, Mapt, Amfr, Ccdc82, Lypd6, Rnf24, Bend4, Shisa8, Fsd1l, Vapa, Ss18, Papolg, Ppm1l, Exoc6, Uba6, Antxr2, Cstf3, H6pd, Mfng,
GAGE1, Nras, Pag1, Prcd, Tspan14, Spock1, Cfap69, Gucy2c, Spen, Rnf182, Atg4b, Fam8a1, Zdhhc20, Rtl5, Apaf1, Kbtbd8, Spin4, Ankrd44, Kdm1b, Eef2, Ift52, Lsm6, Gnpnat1, Glo1, Scamp5,
Hif3a, Prdm15, Mylk4, Npy5r, Nus1, Opn4, Syt5, Slc23a1, Ppat, Cd34, Slc1a1, Lrrc69, Creb1, Plekhf2, KCNJ18, G3bp1, Zfp687, Phf13, Ssh1, Arsb, Slc31a1, Rangap1, Rbp7, Gja5, Slc7a14,
Lrrc58, Schip1, Vstm4, Acy1, Sash1, Ostm1, Adcy1, Plekhh2, Flvcr1, Fasl, Slit3, Pgr, Cttnbp2nl, DAZ4, Pten, Tep1, Larp1, Sntb1, Mylk, Cep350, Rybp, Cep120, Ckm, Ric8b, Eral1, Sesn2,
Fosl2, Lrfn5, Clcn4, Ipcef1, Ark2c, ATP11AUN, Sox1, Dpagt1, Kctd9, Bptf, Elac1, Adipor2, OR11A1, Bend6, Cldn2, Col5a1, Timm22, Azin1, Fbxl18, Pate4, Esr1, Eif3b, Iapp, Arid4a, Zdhhc9,
Pknox1, Chad, Ctps1, Rpusd2, Rexo4, Hic1, Exd1, Rb1, Man1c1, Nedd4l, Mast4, Abl2, Tmie, Igf2, Inip, Atxn1l, Ntrk2, C9ORF64, Tiam1, TTC30A, Angel2, Focad, Cggbp1, ZNF169, Pdgfra,
Marchf5, Sgcd, Prlr, Bmal1, Ptger2, Sik2, Abl1, Hcn3, Gxylt1, Flg, Kcnip3, Mllt6, Acvr2b, Nexmif, Slc26a4, Gabra3, Lifr, Emsy, Reep1, Sptb, Secisbp2l, Kmt2c, Tmem127, Pik3c2a, Trim21,
Hgf, Gigyf1, Pura, Pigm, Sell, Tenm1, Pik3r1, Gin1, Pcdhb3, Tmem129, Gpr137c, Arpc4, Pcnx3, Atxn10, Hspa12a, B3galt5, Micu3, Morn4, Eif5, Niban2, Chst15, Ptpn11, ZNF135, Cdc20b, Senp6,
Slc34a3, Klhl20, Macc1, A1cf, Eps8l3, Nlgn1, Ppp1r9a, Stk10, Nos1ap, Noc3l, Foxe1, Bpnt2, Tfap2a, Zfp276, Slc4a4, Set, Ptpn20, Zcchc10, Agap3, Itgb3, Cnp, Smg6, Foxd2, Pde4dip, Asrgl1,
Slc25a17, Pcsk6, Hmg20a, Glrb, Epm2aip1, Hs3st4, Snrnp48, Ppara, Pde7b, Lgsn, Dnajc5, Afap1l1, Cnot6l, Neto1, Ptprj, Kif5c, Ldlr, Lgr6, Sdc1, Kank4, Mesd, Arhgap33, Cbx1, Zfp704, Ubxn2b,
Pcgf2, Kcnk15, Rimbp2, Gli3, Zfp711, Tm9sf3, Pla2g12b, Grk3, Masp1, Ctif, Fstl3, Luc7l3, Eml4, B4galnt2, Stk26, Ddx1, Aff2, Nhlh1, Nsdhl, C18ORF54, Cux2, Nab1, Ikbip, Hoxc13, Pomt2,
Shisa5, Pxylp1, Mme, Gstm2, Myzap, Cpeb1, Slc25a44, Ano6, Dmap1, Ric3, Cbll1, ZNF469, Bcl2l13, Mpc2, Btbd7, Rnf11, Ppm1b, Ube2k, Ano5, Rrp12, Tpmt, Krt74, Mtfr1, Cpt1a, Cmklr1,
Drd2, Syncrip, Spin1, Pls1, Fbxo45, Hk3, Map4, Sh3bp2, Arl4c, Tcl1, Ubqln1, Tspan18, Iffo2, Smco3, Tmem74, Ky, Zc3hav1, Tent4b, B3galt2, Rngtt, Rgl1, Trio, Fnta, Ripk4, Tmprss11f,
TCP10L2, Igf1, Padi2, Adam10, Pld1, Dnajb12, Xpo4, Ptafr, Rhobtb3, Slc18a2, Limd1, ZNF398, Pgap4, E2f1, Itpr1, Mims1, Garin2, Jmjd6, Rab15, Fam185a, Insl6, Rnf111, Ppp1r3b, Mtcl3, CXORF36,
Tab3, Cnnm1, Adamts5, Adamts1, Bnc2, Kif14, Capstert, Smim15, Plxnc1, Luzp1, Mtpn, Fndc3b, Troap, Bach1, Tmem132c, Crebzf, Stxbp4, Itgb8, Egfr, Tead1, Tmem59, Tmem68, Tnfaip8, Tmem87b, Flrt2, Nmnat2,
Tbc1d14, Tbc1d4, Bdp1, Rab28, Kcne3, Auts2, Fundc2, Snx18, Trappc11, Mtf1, Otud3, Pih1d2, Mkln1, Alpk3, G6pc2, Il36rn, Camsap1, Lcor, Vps13d, C5ORF51, Lrrc55, Ncald, Fbxo3, Gng2, Srgap3,
Msh6, Hadh, Abhd13, DAZ2, Phox2b, Cpsf6, Ccdc110, KIAA0408, Rfwd3, Bhlhe22, Scrn1, Abhd5, Zfp775, Mettl16, Mid2, Atp10b, Sun2, Ccna1, Zfp281, Smc6, Tmem260, Asb7, Pou2f1, Csrnp2, Spink2,
Eif2b5, Miga1, Rnf144a, Clip3, Chd9, Myo18a, Cdipt, Lca5, Cylc2, Pde2a, Msh4, Zfp367, Ccdc32, Sowaha, Yaf2, Igsf3, Crebrf, Pdia3, Dnajb1, Slc4a1ap, Ankrd22, Ube2ql1, Nrdc, Brd4, Slc12a7,
Kcnj9, Ubl3, Shisal1, Pde8b, Dgkb, Kcnj3, Vcam1, Pabpc1l2a, Gabarap, Fzd6, Thbs2, C3ORF62, Lrrc31, Csnk1d, Gria3, Ankrd13c, Zfp652, Adck1, Prickle2, C9ORF163, Alg13, Pigk, Ttf2, Arhgef3, Scrt1,
Kdm3b, Samtor, Apba1, Atad2, Slc16a1, Ids, Unc5d, Tst, Zmynd11, Cipc, Jade3, Suclg2, Pcdh10, Fam120c, Spsb4, Abca1, Amz2, Grpr, Cdc42se2, Itih5, Kcnrg, Nudcd3, Arrdc2, Aacs, Erlec1,
Ints7, Cdc123, Purb, Desi2, Dpysl2, Rfk, Alcam, Pals1, Cort, Cyp39a1, Mitf, Arl1, Tmtc3, Rock1, Pef1, Matr3, Leprotl1, Pdcl, Pmp2, Cldn22, Dctn6, Klkb1, C17ORF102, Ro60, Sc5d,
Setd4, Dcaf5, Sfmbt2, Erln, Zfp287, Tns4, Arhgef26, Smg5, Usp46, Hps3, Fmnl3, Perp, Lox, Clip4, Tmem215, Smad2, Ccser2, C1galt1, Atxn7l3b, Mrpl27, Ripk1, Mms22l, Clmn, Impg1, Tmprss11b,
Gabra2, Rb1cc1, Rbak, Ttbk1, Bet1l, Rest, Apoo, Hsdl1, Elf1, Xpo6, Lcorl, Aff3, Ccnt2, Ube2l3, Phlpp2, Kcng4, Arnt, Rp1l1, Atp4a, Grin2a, Ncoa1, Shank2, Grb10, Dido1, Pigz,
Cdk2, Enpp4, Cyfip2, Sirt1, Phex, Atg2b, Tm6sf2, Slc30a5, Epha5, Pkhd1, ADH1B, Alg10, Mapk9, Lpgat1, ZNF471, Taf9b, C2ORF88, Nudt21, Brd3, Spire1, Ube2d1, Pter, Rgl3, Tafa2, Kctd11,
Nid1, Nipbl, Cfap251, Slc38a10, Ubfd1, Nudt16, Trim35, Icmt, Aqp5, Ctsk, Klk15, Desi1, Synpo, Zfhx3, Ndfip2, Pebp1, Phc3, Mob3c, Rnf44, Ddah1, St6gal2, Cxcl12, Fam53b, Uvrag, Itgav,
Tmem33, Capn6, Rps6ka5, Asxl1, Atrnl1, Mbd4, Zfp664, Faxc, Zfp532, Gorasp1, Def8, Zfp322a, Zcchc14, Unc13b, Agfg2, Prdm16, Ube2h, Vwa3b, Polr2m, Tcea1, Fubp3, Mapk10, Nr2f2, Brwd1, Gdap1l1,
Il18r1, Adap1, Bcl11b, C15ORF61, Klhdc10, Cd200r1, Dlx2, Cyp46a1, Slc26a7, Pcdh7, Dlgap2, Ccdc93, Klf11, Havcr2, Bcorl1, DAZ3, Col4a4, Mctp2, DAZ1, Clvs1, Fhl3, Ust, Kcng1, Zfp583, Srl,
Ctnna3, ZNF780B, Mfrp, Zc3h15, Trim37, Pknox2, Trerf1, Exog, Enah, C18ORF25, Emb, Dhx36, Csmd1, Abi2, Tsc1, Rubcn, Lrch1, Pcsk7, Melk, Purg, Zfp318, Arid5b, Aak1, Pabpc4l, Scaf8,
Lratd2, Sbf1, Snapc3, Srgn, Ptchd1, Rundc1, ZNF623, Dcaf7, Gjb6, Calml4, Nebl, Grin2b, Them6, Tram1, Slamf6, Suv39h2, Vcpip1, Phka2, Iqgap1, Ncoa7, Aard, Smyd1, Fktn, Plek2, Trim5,
Kbtbd6, Tbcd, Sgk2, Dcc, Sh3gl3, Epb41l3, Ghdc, Med29, Hmbox1, Helz, Nup50, Mgat3, Otor, Zkscan3, Reep3, Nudcd1, Scrt2, Gabrp, Mdga1, Atxn3, Rc3h1, Hipk2, Arhgef37, Ush2a, Phip,
Mapk1, Rab39b, Tbx2, Nudcd2, Sucnr1, Tlk1, Zfp451, Srrm4, Kcnk10, C3ORF58, Nhsl1, Acan, Gab2, Gemin2, Actn2, Mef2a, Srpk2, Ski, Mapkapk2, Calhm1, Grb2, Pomt1, Fibin, Clxn, Nfu1,
Ccn4, Rabgef1, Il1f10, Atp8a1, Abcc9, Dusp8, Srpk1, Incenp, Pacsin2, Gorab, KIAA2026, Usb1, Cab39, Lhfpl3, Zcchc7, Mrtfb, St8sia4, Agps, Mtmr12, Cdca7, Dnah5, Pdik1l, Sde2, C11ORF68, Cav1,
Slc39a14, Park7, Fgf13, Zfp74, Tada1, Trmt9b, Eif4enif1, Basp1, Wdr76, Veph1, Csnk1g1, Tnfrsf11b, Ngrn, Prrc2b, Lamc2, Aff1, Clec4f, Smad7, Ist1, Erbb3, Chst8, Map9, Tmx1, Pde4d, Dynlt5,
Itpripl2, Gria1, Gramd1c, Diras2, Sbf2, Pak5, Agpat5, Mtx3, Sacs, Echdc2, Abhd2, Slc40a1, Kdm6b, Josd1, Myo16, Elmo2, Lrrc8c, Rbbp4, Cnksr3, Uchl5, Vopp1, Slc16a4, Steap2, Scamp1, Ccnd1,
C2ORF68, Smndc1, D5Ertd579e, Nacc2, Krt86, Rmnd5a, Cdc40, Gas7, Pcdh12, Scyl2, Tcf24, Upp1, Kcna4, Ttc19, Glis3, AKR1C2
